# ventral uterine precursor(WBbt:0006780)

Organism: Caenorhabditis elegans
Source: WormEnrichr library Anatomic Associations WormBase 2018
Set type: genes associated with an anatomical structure

Genes (13):
- lnkn-1 (Protein linkin)
- mom-2 (Protein mom-2)
- fos-1 (Transcription factor fos-1)
- lag-1 (Suppressor of hairless protein homolog)
- nhr-67 (Nuclear hormone receptor family member nhr-67)
- sdz-12 (Zinc finger protein sdz-12)
- hlh-2 (Helix-loop-helix protein hlh-2)
- madd-2 (E3 ubiquitin-protein ligase TRIM9)
- vab-23 (C4H2-type domain-containing protein)
- lin-3 (EGF-like domain-containing protein;Protein lin-3)
- cdc-42 (Cell division control protein 42 homolog)
- lin-12 (lin-12/Notch intracellular domain)
- unc-62 (Homeobox protein unc-62)
